Organism: Homo sapiens
Source: miEAA, miRTarBase mature

microRNAs (1):
hsa-miR-335-5p

microRNA set: MRGPRX3
